Organism: Homo sapiens
Source: Harmonizome dataset HPO Gene-Disease Associations
Set type: phenotype
Association: gene-phenotype associations by mapping disease genes to disease phenotypes
Measurement: association by data aggregation

Genes (71):
ADAMTS2 ADAMTSL2 ANO5 ANTXR2 AVP B3GAT3 B4GALT7 BRAF CAVIN1 COG1 COL1A1 COL1A2 COX4I2 CRTAP CTC1 DCHS1 DUSP6 ESR1 FAT4 FBN2 FGF17 FKBP10 FKBP14 FLRT3 GNAS
GNPAT GNPTAB HPGD HRAS HSD17B4 IFITM5 IGF1 IL17RD IRX5 KCNJ1 KRAS LRP5 MAFB MGAT2 MMP2 MTAP NAGA NDN NHERF1 NOTCH2 NPR2 P3H1 PDE11A PIGT PLOD2
PLOD3 PLS3 PMM2 PRKACA PRKAR1A PSAP PSMB8 PTH1R PYCR1 SEC23A SERPINH1 SKI SLC12A1 SLC17A5 SLC34A1 SLC39A13 SMARCAL1 SNRPN STAT3 TRPS1 UROS

Gene list: osteopenia
Osteopenia refers to a reduction in bone mineral density (BMD) below normal peak BMD but not low enough to be classified as osteoporosis. According to the WHO, osteopenia is characterized by a value of BMD more than 1 standard deviation below the young adult mean, but less than 2 standard deviations below this value. (Human Phenotype Ontology, HP_0000938)
Link: http://compbio.charite.de/hpoweb/showterm?id=HP:0000938
